Set: UQCRQ
Species: Homo sapiens
Database: Enrichr library BioPlex 2017
Set type: proteins that physically interact with the named protein or belong to its complex
Resource: http://bioplex.hms.harvard.edu/

Genes (15):
COX7A2L, MT-CYB, IGHA1, IGHA2, BPIFA2, SPPL2B, PTGES2, MT-CO1, CST1, UQCRC1, CST4, COX6B1, UQCRC2, UQCRH, UQCRB
